PC(20:0/22:5(7Z,10Z,13Z,16Z,19Z))
Homo sapiens, Harmonizome dataset HMDB Metabolites of Enzymes

Link: http://www.hmdb.ca/metabolites/HMDB08287
Set type: metabolite
Association: protein-metabolite associations by manual literature curation
Measurement: association by literature curation

Genes (77):
- ABCB4 (ATP binding cassette subfamily B member 4)
- APOA5 (apolipoprotein A5)
- ARFGAP1 (ARF GTPase activating protein 1)
- ATP10A (ATPase phospholipid transporting 10A (putative))
- ATP10B (ATPase phospholipid transporting 10B (putative))
- ATP10D (ATPase phospholipid transporting 10D (putative))
- ATP11A (ATPase phospholipid transporting 11A)
- ATP11B (ATPase phospholipid transporting 11B (putative))
- ATP11C (ATPase phospholipid transporting 11C (ATP11C blood group))
- ATP8A1 (ATPase phospholipid transporting 8A1)
- ATP8A2 (ATPase phospholipid transporting 8A2)
- ATP8B1 (ATPase phospholipid transporting 8B1)
- ATP8B2 (ATPase phospholipid transporting 8B2)
- ATP8B3 (ATPase phospholipid transporting 8B3)
- ATP8B4 (ATPase phospholipid transporting 8B4 (putative))
- ATP9A (ATPase phospholipid transporting 9A)
- BDH1 (3-hydroxybutyrate dehydrogenase 1)
- CEPT1 (choline/ethanolamine phosphotransferase 1)
- CHKA (choline kinase alpha)
- CHPT1 (choline phosphotransferase 1)
- CLC (Charcot-Leyden crystal galectin)
- LCAT (lecithin-cholesterol acyltransferase)
- LPCAT1 (lysophosphatidylcholine acyltransferase 1)
- LPCAT2 (lysophosphatidylcholine acyltransferase 2)
- LPCAT3 (lysophosphatidylcholine acyltransferase 3)
- LRAT (lecithin retinol acyltransferase)
- LYPLA1 (lysophospholipase 1)
- LYPLA2 (lysophospholipase 2)
- MOGAT2 (monoacylglycerol O-acyltransferase 2)
- PCTP (phosphatidylcholine transfer protein)
- PCYT1A (phosphate cytidylyltransferase 1A, choline)
- PCYT1B (phosphate cytidylyltransferase 1B, choline)
- PEBP1 (phosphatidylethanolamine binding protein 1)
- PEBP4 (phosphatidylethanolamine binding protein 4)
- PEMT (phosphatidylethanolamine N-methyltransferase)
- PITPNA (phosphatidylinositol transfer protein alpha)
- PITPNB (phosphatidylinositol transfer protein beta)
- PITPNM1 (phosphatidylinositol transfer protein membrane associated 1)
- PITPNM2 (phosphatidylinositol transfer protein membrane associated 2)
- PITPNM3 (PITPNM family member 3)
- PLA2G10 (phospholipase A2 group X)
- PLA2G12A (phospholipase A2 group XIIA)
- PLA2G12B (phospholipase A2 group XIIB)
- PLA2G15 (phospholipase A2 group XV)
- PLA2G1B (phospholipase A2 group IB)
- PLA2G2A (phospholipase A2 group IIA)
- PLA2G2C (phospholipase A2 group IIC)
- PLA2G2D (phospholipase A2 group IID)
- PLA2G2E (phospholipase A2 group IIE)
- PLA2G2F (phospholipase A2 group IIF)
- PLA2G3 (phospholipase A2 group III)
- PLA2G4A (phospholipase A2 group IVA)
- PLA2G4B (phospholipase A2 group IVB)
- PLA2G4C (phospholipase A2 group IVC)
- PLA2G4D (phospholipase A2 group IVD)
- PLA2G4E (phospholipase A2 group IVE)
- PLA2G4F (phospholipase A2 group IVF)
- PLA2G5 (phospholipase A2 group V)
- PLA2G6 (phospholipase A2 group VI)
- PLB1 (phospholipase B1)
- PLCD3 (phospholipase C delta 3)
- PLD1 (phospholipase D1)
- PLD2 (phospholipase D2)
- PLD3 (phospholipase D family member 3)
- PLD4 (phospholipase D family member 4)
- PLD6 (phospholipase D family member 6)
- PLSCR1 (phospholipid scramblase 1)
- PLSCR2 (phospholipid scramblase 2)
- PLSCR3 (phospholipid scramblase 3)
- PLSCR4 (phospholipid scramblase 4)
- PLSCR5 (phospholipid scramblase family member 5)
- PLTP (phospholipid transfer protein)
- PNPLA6 (patatin like domain 6, lysophospholipase)
- PTDSS1 (phosphatidylserine synthase 1)
- SCGB1A1 (secretoglobin family 1A member 1)
- SGMS1 (sphingomyelin synthase 1)
- SGMS2 (sphingomyelin synthase 2)
